Gene set: MP_DECREASED_PRO_B_CELL_NUMBER
Species: Mus musculus
Database: MSigDB 2026.2.Mm, Mammalian Phenotype Ontology
Description: reduced number of the progenitor cells of the B cell lineage, with some lineage specific activity such as early stages of recombination of B cell receptor genes, but are not yet fully committed to the B cell lineage until the expression of PAX5 occurs
Exact source: MP:0008208

Members (45):
Gon4l, Arid3a, Kat6a, Rnf8, Cxcl12, Ikzf1, Tle4, Cxcr4, Flt3, Zbtb7a, Spi1, Il6, Atp11c, Flt3l, Pik3r1, Htra2, Tet2, Inpp5d, Nlk, Serpini2, Kmt2e, Sh3bp2, Rag1, Tcf4, Runx1,
Sox4, Syk, Tcf12, Ifnb1, Rad50, Ebf1, Ets1, Hax1, Ccr9, Twsg1, Arid5b, Polg, Bad, Fzd9, Pax5, Wbp1l, Abl1, Tcf3, Cxcr2, Lyl1
